Organism: Homo sapiens
Source: DISEASES (Jensen lab), knowledge channel; confidence from 1 to 5

Genes annotated directly (1):
- CAT (catalase): confidence 5, MedlinePlus

Term: acatalasia
A peroxisomal disease characterized by loss of catalase activity in erythrocytes that has material basis in homozygous mutation in the CAT gene on chromosome 11p13.
Identifier: DOID:2582
Synonyms: acatalasemia; Acatalasemia Japanese Type; Acatalasemia Swiss Type; Catalase Deficiencies; Catalase Deficiency; CAT-RELATED CONDITION
Parent terms: is a peroxisomal disease
